lactoperoxidase activity
Homo sapiens, Gene Ontology annotations

Catalysis of the reaction: 2 a phenolic donor + H2O2 = 2 a phenolic radical donor + 2 H2O.

Identifier: GO:0140825
Parent terms: is a peroxidase activity
Aspect: molecular function
Evidence codes: IDA direct assay; IEA electronic annotation

Genes annotated directly (2):
- EPX (eosinophil peroxidase): enables, IDA PMID:12540536; IEA
- LPO (lactoperoxidase): enables, IEA
